HIVEP3 (HIVEP zinc finger 3)
Homo sapiens, ChEA3 tissue library, hematopoietic

Content: genes co-expressed with the factor in samples of this tissue

Co-expressed genes (300):
RP11-1036E20.7, RP11-758I14.3, RPL12P20, RP11-72B4.2, SNRPCP20, RP11-671E7.1, NIBAN3, RP11-447L10.1, AKR1B1P2, RP11-1180F24.3, GS1-165B14.2, PAX5, ANKRD62P1, PITPNM2, RP11-133N21.7, CTD-2027I19.2, RP11-20I23.1, SNHG28, C1GALT1P1, OR2Z1, MROH8, RP11-211A18.1, IKZF1, TRBV20-1, BCL7A,
HIP1R, SKOR1, ZNF296, DVL3, RP11-46I8.1, SLC25A1P3, RPL29P23, UBE2NP1, AEBP1, NCOA5, BACH2, CLASP1, LAG3, OR2W6P, RP3-395C13.1, MKI67P1, IKZF3, CDC14B, TAF9BP2, MSS51, ETV5, FMNL3, N4BP2, TRAJ7, IGHM,
RPL31P61, NBPF7P, RP11-129G17.2, FAM149B1P1, IGHVIII-11-1, TTC7A, RETSAT, ACVR2B, CCNQP3, INSL3, BTG2, TRAJ26, RCSD1, TCF3, TRAJ29, TRAJ24, PLS1, RASAL1, LOC440461, TRAJ5, SLC7A6, CYBC1, SYVN1, RPL23AP23, CIITA,
RP11-420K14.1, TLE1P1, TRBJ2-2P, TRAJ2, SELL, AGTPBP1, DGKD, RP11-641C17.3, ZFP36L1, KIF28P, ZNF836, TCL1A, TRAJ1, PRKCG, RP11-347C18.4, IL19, AC131097.4, FAM193A, CD22, AC079741.2, CD19, DIS3, RP11-793H13.10, OR2A1, ATP2A3,
IKZF2, MAPKBP1, PLEKHA2, NEIL3, UHRF1, RAB11AP1, RP11-87C12.2, HAS2, CTC-394G3.2, RP11-486B10.4, CCDC152, SPIB, LEF1, KCNA5, RPL21P47, TMEM256-PLSCR3, AC000095.12, PIK3C2B, RP11-689J19.1, ZNF681, YWHAEP3, PAPLN, RABEP2, N4BP3, VN1R88P,
UBE2HP1, CXCL17, GRIN2C, CD72, DBF4P1, EEF1B2P1, SDAD1P4, RP11-282M16.1, KAT14, RP11-267M23.5, RP1-154J13.2, RP11-411B10.8, SMIM11B, RP11-66B24.3, RP11-145E5.5, AC104650.1, HECW2, PALMD, CTC-451P13.1, AC007136.1, PSRC1, IGHV1-12, AHDC1, RP5-1021I20.4, RP11-234P3.2,
PEX39, RP11-192I24.1, NAP1L4P3, ACR, RP11-158I9.1, TRAJ51, RP11-585F1.8, CYTH2, RGL1, EFNB2, ARHGAP26, TRAJ4, LRRC37A11P, LZTFL1, ADARB1, PSG7, VTI1B, KREMEN2, MELTF, AC010132.11, RP11-883G10.1, GPIHBP1, NFXL1, ZNF234, SBF1,
TRAJ21, KCNIP2, ZNF600, TNK2, IGHV1OR16-3, SUMO1P3, DTX1, FABP4, LAMA5, PLEKHG2, EFNA1, ZNF563, TRAJ39, TBC1D30, MIPEPP1, ABCA7, CDY4P, RPS10P28, RP11-567O18.1, BTNL9, MYO18A, PIK3CD, GAPDHP25, CARD11, CICP22,
KSR2, GAPDHP14, RAD51L3-RFFL, KLHL14, MATCAP2, ACKR5, CASP2, TRAJ14, CLEC17A, SHANK3, METTL9, AC006499.2, CTC-422A18.2, RP11-445O16.2, UPP1, BEX5, SNUPN, ANP32AP1, SPPL2B, P2RY10, ZNF778, DENND4B, FZD1, TBC1D4, DPEP1,
CDK9, RPL23AP12, PSG1, RP11-1072C15.1, CD79A, ZMIZ2, SOHLH2, CCL14, MSI2, LA16C-60G3.7, ALS2CL, RFX3, LRRC49, KRTAP21-3, RFPL1, HDAC5, GPR55, PDE8A, RP11-200A13.2, ASH2LP1, FBRSL1, RP5-859I17.2, RP3-418A9.3, TRAJ13, MRPL40P1,
TEP1, ABTB3, ESYT3, TRAJ3, TRAJ17, COQ10BP2, TRABD, RP11-343C2.7, AFF3, LGMNP1, POU2F2, ACO1, MUS81, RP11-466F5.9, COX7B, CDCA7L, OR2D3, FCHO1, PFKL, AGGF1P10, ST13P2, DNAI2, ILRUN, GGH, TRAV10,
NPM1P46, NFKBID, ZNF257, RP11-166B2.1, TUFT1, WSCD2, ZSCAN30, SLC12A9, MCF2L2, GTF2IRD2B, SULT1E1, GNL2P1, RP11-299L17.1, ZBTB18, NHS, WWP1, ZNF500, ICOSLG, TP53I13, ANKRD62, AP003385.2, ZFTA, SELENOF, AC010975.2, FAM32BP
